GO term: 5-aminolevulinic acid import across plasma membrane
Species: Homo sapiens
Database: Gene Ontology annotations
Description: The directed movement of 5-aminolevulinic acid from outside of a cell, across the plasma membrane and into the cytosol.
Identifier: GO:0140484
Parent terms: is a monocarboxylic acid transport; is a nitrogen compound transport; is a amino acid import across plasma membrane; is a carboxylic acid transmembrane transport
Aspect: biological process
Evidence codes: IMP mutant phenotype

Genes annotated directly (1):
- TSPO2 (translocator protein 2): involved in, IMP (occurs in erythrocyte) PMID:31989647
